heart (part 4 of 4)
Danio rerio, ZFIN single-gene phenotypes, by affected structure or process

Blood pumping organ composed of four components: sinus venosus, atrium, cardiac ventricle and bulbus arteriosus.

Identifier: ZFA:0000114
Parent terms: is a anatomical entity; is a cavitated compound organ; part of cardiovascular system; part of pericardial region
Child terms with annotated genes: cardiac ventricle (348); sinus venosus (22); bulbus arteriosus (60); atrium (231); atrioventricular canal (90); myocardium (171); endocardium (62); epicardium (13); cardiac conduction system (27); heart valve (54); sinoatrial ring (1); heart vasculature (7)
Aspect: zebrafish anatomy

Genes whose perturbation gives this phenotype, continued:
- cnpy1: (position) WT + MO1-cnpy1 ZDB-PUB-110609-42; (inverted) WT + MO1-cnpy1 ZDB-PUB-110609-42
- zgc:112052: (edematous) AB + MO1-zgc:112052 ZDB-PUB-210112-5
- apc: (decreased contractility) apc<hu745/hu745> ZDB-PUB-090422-15; (canonical Wnt signaling pathway increased occurrence) apc<sd58/sd58>; ia5Tg; twu277Tg ZDB-PUB-190814-2; (increased amount) apc<sd58/sd58>; ia5Tg; twu277Tg ZDB-PUB-190814-2; 5 more
- slc25a20: (hypertrophic) slc25a20<nii7/nii7> (AB) ZDB-PUB-241210-1
- surf1: (edematous) WT + MO1-surf1 ZDB-PUB-070907-25; (decreased size) surf1<cri2/cri2> ZDB-PUB-230822-51; (decreased size) surf1<cri1/cri1> ZDB-PUB-230822-51
- ppm1kb: (malformed) AB + MO1-ppm1kb ZDB-PUB-070330-30
- str: (shape) str<tu255b/tu255b> ZDB-PUB-970210-25; (quality) str<tu255b/tu255b> ZDB-PUB-060503-2
- ttn.1: (edematous) TL + MO4-ttn.1 ZDB-PUB-070813-8; (edematous) WT + MO1-ttn.1 ZDB-PUB-061229-5; (edematous) TL + MO3-ttn.1 ZDB-PUB-070813-8
- cxxc5a (CXXC finger protein 5a): (straight) hn1Tg + MO3-cxxc5a ZDB-PUB-160415-8; (dysplastic) hn1Tg + MO3-cxxc5a ZDB-PUB-160415-8; (edematous) hn1Tg + MO3-cxxc5a ZDB-PUB-160415-8
- crip2: (morphology) twu34Tg + MO3-crip2 ZDB-PUB-140516-12; (decreased functionality) WT + MO1-crip2 ZDB-PUB-080306-16; (decreased functionality) WT + MO2-crip2 ZDB-PUB-080306-16
- shox: (increased amount) f1Tg + MO2-shox + MO3-shox ZDB-PUB-210616-11; (decreased amount) f1Tg + MO2-shox + MO3-shox ZDB-PUB-210616-11
- utp3: (edematous) utp3<zju8/zju8> ZDB-PUB-190219-8
- kmt2d: (position) f1Tg + CRISPR13-kmt2d ZDB-PUB-200802-10; (increased amount) kmt2d<zy59/zy59>; la116Tg ZDB-PUB-190904-3; (morphology) kmt2d<zy59/zy59>; la116Tg ZDB-PUB-190904-3; 1 more
- unm_zf634: (edematous) unm_zf634<zf634/zf634>; sj2Tg ZDB-PUB-141127-2
- vangl2 (VANGL planar cell polarity protein 2): (actomyosin spatial pattern) vangl2<m209/m209>; s974Tg ZDB-PUB-181212-27
- ahi1: (bilateral symmetry) twu34Tg + MO1-ahi1 ZDB-PUB-111013-17; (edematous) WT + MO1-ahi1 ZDB-PUB-111013-17
- nup37: (morphology) twu26Tg + MO1-nup37 ZDB-PUB-170615-9; (morphology) twu26Tg + MO2-nup37 ZDB-PUB-170615-9
- agap2: (morphology) twu34Tg + MO1-agap2 + MO2-agap2 ZDB-PUB-170214-207
- cpsf3 (cleavage and polyadenylation specific factor 3): (quality) cpsf3<hi2666Tg> ZDB-PUB-060503-2
- cfap298: (bilateral symmetry) cfap298<tm304/tm304> ZDB-PUB-070629-15
- slc22a2: (morphology) s843Tg + MO1-slc22a2 ZDB-PUB-190511-6; (edematous) s843Tg + MO1-slc22a2 ZDB-PUB-190511-6
- nkap: (edematous) nkap<zf3216/zf3216> (AB) ZDB-PUB-191008-1; (quality) nkap<hi2991Tg> ZDB-PUB-060503-2; (edematous) AB + CRISPR1-nkap ZDB-PUB-191008-1; 1 more
- shha: (quality) shha<tbx392/tbx392> ZDB-PUB-060503-2; (quality) shha<tbq70> ZDB-PUB-060503-2
- cited4b: (dilated) WT + MO1-cited4b + MO2-cited4b ZDB-PUB-130710-38
- cobl: (edematous) AB + MO3-cobl ZDB-PUB-121206-35; (edematous) AB + MO4-cobl ZDB-PUB-121206-35
- adcy2a: (inverted) AB/TL + MO1-adcy2a ZDB-PUB-200830-4
- scarna1: (malformed) AB + MO1-scarna1 ZDB-PUB-150429-4
- dmrt2b: (symmetry) WT + MO1-dmrt2b + MO2-dmrt2b ZDB-PUB-091005-5
- wdr33 (WD repeat domain 33): (quality) wdr33<hi2246Tg> ZDB-PUB-060503-2
- aldh1a2: (edematous) aldh1a2<u11/u11> ZDB-PUB-020820-12; (edematous) aldh1a2<tpl137/+>; aldh1a2<tpl138/+> ZDB-PUB-181115-11; (quality) aldh1a2<u11/u11> ZDB-PUB-060503-2
- unm_s271: (quality) unm_s271<s271> ZDB-PUB-060503-2
- ndrg4: (elongated) WT + MO2-ndrg4 ZDB-PUB-080415-16
- mto1: (decreased amount) mto1<zf3385/zf3385> (AB) ZDB-PUB-210410-11; (increased amount) mto1<zf3385/zf3385> (AB) ZDB-PUB-210410-11
- gmnn: (mislocalised radially) twu34Tg + MO2-gmnn ZDB-PUB-110519-30; (mislocalised radially) twu34Tg + MO2-gmnn + MO4-tp53 ZDB-PUB-110519-30
- rpl14: (quality) rpl14<hi823Tg> ZDB-PUB-060503-2
- podxl: (edematous) AB + MO1-podxl ZDB-PUB-140101-5; (edematous) AB + MO2-podxl ZDB-PUB-140101-5
- unm_s211: (quality) unm_s211<s211> ZDB-PUB-060503-2
- rpl7l1: (quality) rpl7l1<hi1793Tg> ZDB-PUB-060503-2
- arl13b: (bilateral symmetry) WT + MO1-arl13b ZDB-PUB-091120-47
- epb41l5: (quality) epb41l5<b882/b882> (TU) ZDB-PUB-060503-2; (edematous) epb41l5<b781/b781> ZDB-PUB-080209-7
- tbx5b: (morphology) tbx5b<ch3/ch3> (AB) ZDB-PUB-181212-15; (morphology) twu34Tg + MO2-tbx5b ZDB-PUB-151216-24; (malformed) WT + MO1-tbx5b ZDB-PUB-140513-92; 4 more
- puo: (quality) puo<cm22> ZDB-PUB-060503-2
- trim33: (lacks all parts of type nucleate erythrocyte) trim33<t30813/t30813> (TU) ZDB-PUB-170721-7
- golgb1: (edematous) WT + MO2-golgb1 + MO4-tp53 ZDB-PUB-170527-6; (edematous) WT + MO2-golgb1 ZDB-PUB-170527-6; (edematous) WT + MO1-golgb1 ZDB-PUB-170527-6; 1 more
- smyd1a: (decreased functionality) WT + MO4-smyd1a ZDB-PUB-180115-1; (decreased functionality) WT + MO5-smyd1a ZDB-PUB-180115-1
- ice1: (quality) ice1<hi3655dTg> ZDB-PUB-060503-2
- igf2b: (increased size) AB + MO3-igf2b ZDB-PUB-090921-16
- tram1: (morphology) s843Tg + MO1-tram1 ZDB-PUB-190511-6; (edematous) s843Tg + MO1-tram1 ZDB-PUB-190511-6
- rttn (rotatin): (sarcomere structure) NHGRI-1 + CRISPR2-rttn ZDB-PUB-230329-37; (sarcomere structure) NHGRI-1 + MO1-rttn ZDB-PUB-230329-37; (sarcomere structure) NHGRI-1 + CRISPR1-rttn ZDB-PUB-230329-37; 3 more
- lars1b: (edematous) lars1b<cq68/cq68> ZDB-PUB-180929-2
- get3: (intercalated disc structure) get3<re02/re02> ZDB-PUB-190830-10; (decreased functionality) get3<re02/re02> ZDB-PUB-190830-10; (cardiac myofibril structure) get3<re02/re02> ZDB-PUB-190830-10
- brk1: (inverted) twu34Tg + CRISPR1-brk1 ZDB-PUB-200506-13
- cox7a1: (formate increased amount) cox7a1<brn6/brn6> ZDB-PUB-240505-3; (alanine increased amount) cox7a1<brn6/brn6> ZDB-PUB-240505-3; (methionine increased amount) cox7a1<brn6/brn6> ZDB-PUB-240505-3; 6 more
- slc39a10: (malformed) WT + MO1-slc39a10 + MO4-tp53 ZDB-PUB-160610-8
- adsl: (mislocalised laterally) AB/EKW + MO1-adsl ZDB-PUB-220209-9
- unm_hu304: (morphology) unm_hu304<hu304> ZDB-PUB-100730-1
- nucleolin: (quality) ncl<hi2078Tg> ZDB-PUB-060503-2; (decreased rate) chb1Tg + MO1-ncl ZDB-PUB-131029-21
- slc25a1a (solute carrier family 25 member 1a): (decreased size) WT + MO1-slc25a1a ZDB-PUB-121105-10
- olfm1a: (increased size) WT + MO1-olfm1a ZDB-PUB-080801-19
- ccnc: (edematous) ki1Tg + MO2-ccnc ZDB-PUB-140524-3; (edematous) ki1Tg + MO1-ccnc ZDB-PUB-140524-3
- apobec2a: (edematous) AB + MO2-apobec2a ZDB-PUB-100511-4
- naa10: (edematous) WT + MO1-naa10 ZDB-PUB-150808-2
- casp9: (edematous) WT + MO1-casp9 ZDB-PUB-120409-12
- flncb: (decreased functionality) WT + MO2-flncb + MO4-tp53 ZDB-PUB-161224-6; (Z disc disorganized) WT + MO2-flncb + MO4-tp53 ZDB-PUB-161224-6; (edematous) WT + MO1-flncb ZDB-PUB-111130-10; 1 more
- hspb12: (morphology) twu34Tg + MO1-hspb12 ZDB-PUB-130722-15; (morphology) f2Tg; twu34Tg + MO1-hspb12 ZDB-PUB-130722-15
- gaa: (glycogen granule increased amount) gaa<zf752/zf752> ZDB-PUB-170104-2; (edematous) WT + MO2-gaa ZDB-PUB-200110-16
- rangrf (RAN guanine nucleotide release factor): (increased amount) rangrf<hzu101/hzu101> (AB) ZDB-PUB-201009-12; (decreased amount) rangrf<hzu101/hzu101> (AB) ZDB-PUB-201009-12; (spatial pattern) rangrf<hzu102/hzu102> (AB) ZDB-PUB-201009-12; 12 more
- mrpl24: (edematous) AB + MO2-mrpl24 ZDB-PUB-200429-17
- stil: (edematous) stil<hi1262Tg/hi1262Tg> ZDB-PUB-131121-7; (edematous) stil<cz65/cz65> ZDB-PUB-131121-7; (quality) stil<hi1262Tg> ZDB-PUB-060503-2
- rhoua: (edematous) WT + MO2-rhoua ZDB-PUB-140513-393; (edematous) WT + MO1-rhoua ZDB-PUB-140513-393
- csrp1a: (split) WT + MO1-csrp1a + MO2-csrp1a ZDB-PUB-070629-32
- bmp10: (shape) bmp10<pt527/pt527> ZDB-PUB-191213-6; (increased amount) bmp10<pt527/pt527> ZDB-PUB-191213-6
- strip1: (decreased functionality) y1Tg + MO1-strip1 ZDB-PUB-140712-8
- robo4: (decreased amount) robo4<jh176/jh176> ZDB-PUB-190425-23; (decreased amount) robo4<jh176/+> ZDB-PUB-190425-23
- unm_sj196: (edematous) unm_sj196<sj196/sj196>; sj1Tg; y1Tg ZDB-PUB-170404-17
- tgfb3: (decreased size) SING + MO2-tgfb3 ZDB-PUB-100427-5; (decreased size) SING + MO1-tgfb3 ZDB-PUB-100427-5; (decreased size) SING + MO3-tgfb3 ZDB-PUB-100427-5; 1 more
- bbs5: (edematous) WT + MO2-bbs5 ZDB-PUB-140513-494
- lft1: (mislocalised laterally) lft1<a145/a145> ZDB-PUB-171208-5; (mislocalised medially) lft1<a145/a145> ZDB-PUB-171208-5
- cad: (quality) cad<hi2694Tg> ZDB-PUB-060503-2
- col17a1a: (edematous) WT + MO2-col17a1a ZDB-PUB-160121-9
- rock2a: (morphology) s843Tg + MO4-rock2a ZDB-PUB-180722-18
- paf1: (malformed) WT + MO2-paf1 + MO4-tp53 ZDB-PUB-110316-17; (hypoplastic) WT + MO2-paf1 + MO4-tp53 ZDB-PUB-110316-17
- smc4: (quality) smc4<hi1143Tg> ZDB-PUB-060503-2
- metrn (meteorin, glial cell differentiation regulator): (cardiac glial cell differentiation decreased process quality) metrn<nt200/nt200>; mi2004Tg ZDB-PUB-211119-7; (neural crest-derived cardiac glial cell differentiation decreased process quality) metrn<nt200/nt200>; mi2004Tg ZDB-PUB-211119-7; (has fewer parts of type heart glial cell (sensu Vertebrata)) metrn<nt200/nt200>; mi2004Tg ZDB-PUB-211119-7
- cd248b: (edematous) AB + MO1-cd248b ZDB-PUB-190828-7
- pip: (quality) pip<tq286e/tq286e> ZDB-PUB-060503-2
- svep1: (physical object quality) svep1<hu4767/hu4767> ZDB-PUB-170210-6
- dnaaf1: (heart looping decreased process quality) dnaaf1<tm317b/tm317b> ZDB-PUB-180518-3; (morphology) dnaaf1<hu255H/hu255H> ZDB-PUB-171212-14
- gata4: (absent) gata4<wcm6/wcm6> ZDB-PUB-200626-2; (morphology) gata4<wcm6/wcm6> ZDB-PUB-200626-2; (malformed) twu34Tg + MO1-gata4 ZDB-PUB-130710-46
- magoh: (edematous) magoh<oz37/oz37> ZDB-PUB-200606-31
- lamp2: (increased amount) lamp2<xu082/xu082> (WIK) ZDB-PUB-190624-9; (decreased amount) lamp2<xu082/xu082> (WIK) ZDB-PUB-190624-9; (obtuse) lamp2<xu082/xu082> (WIK) ZDB-PUB-190624-9
- znf385c: (apoptotic) WT + MO1-znf385c ZDB-PUB-150201-4; (edematous) WT + MO1-znf385c ZDB-PUB-150201-4
- ddx46: (quality) ddx46<hi2137Tg> ZDB-PUB-060503-2
- gle1: (edematous) gle1<hi4161aTg/hi4161aTg> ZDB-PUB-120227-8; (edematous) gle1<hi4161aTg/hi4161aTg> (TL) ZDB-PUB-160228-2; (quality) gle1<hi4161aTg> ZDB-PUB-060503-2
- unm_m154: (quality) unm_m154<m154> (AB) ZDB-PUB-060503-2
- erp44: (increased size) WT + MO1-erp44 ZDB-PUB-141022-5; (calcium-mediated signaling disrupted) twu34Tg + MO1-erp44 ZDB-PUB-141022-5
- eif4a1a: (quality) eif4a1a<hi2596Tg> ZDB-PUB-060503-2
- disc1: (edematous) WT + MO1-disc1 ZDB-PUB-081114-9
- vezf1b: (decreased functionality) WT + MO3-vezf1b ZDB-PUB-200109-4
- olp: (quality) olp<ts33b> ZDB-PUB-060503-2
- mbnl1: (alternative mRNA splicing, via spliceosome disrupted) mbnl1<b1358/b1358> ZDB-PUB-210616-20; (alternative mRNA splicing, via spliceosome disrupted) mbnl1<b1359/b1359> ZDB-PUB-210616-20
- unm_s224: (quality) unm_s224<s224> ZDB-PUB-060503-2
- rfx2: (symmetry) WT + MO2-rfx2 ZDB-PUB-120112-1
- tmem43: (increased size) tmem43<wue4/wue4> (TL) ZDB-PUB-220911-4
- setd5: (morphology) WT + MO2-setd5 ZDB-PUB-151109-1
- popdc1: (dysplastic) pd15Tg/pd15Tg + MO1-popdc1 (AB) ZDB-PUB-200828-5; (edematous) pd15Tg/pd15Tg + MO1-popdc1 (AB) ZDB-PUB-200828-5; (edematous) popdc1<icl1/icl1> (AB) ZDB-PUB-151208-1; 1 more
- kri1: (quality) kri1<hi2155Tg> ZDB-PUB-060503-2
- lrrc10: (linear) AB + MO1-lrrc10 ZDB-PUB-070711-20; (cardiac muscle cell decreased amount) f2Tg + MO1-lrrc10 ZDB-PUB-070711-20; (insufficient) AB + MO1-lrrc10 ZDB-PUB-070711-20
- vap: (nucleate erythrocyte decreased amount) y1Tg + MO2-vap ZDB-PUB-120419-1
- pafah1b1b: (swollen) WT + MO1-pafah1b1b ZDB-PUB-090807-21
- unm_s252: (quality) unm_s252<s252> ZDB-PUB-060503-2
- ccm2 (CCM2 scaffold protein): (dilated) sd2Tg; y1Tg + CRISPR1-ccm2 + CRISPR2-ccm2 + CRISPR3-ccm2 + CRISPR4-ccm2 ZDB-PUB-210521-4; (edematous) ccm2<m201/m201>; s843Tg ZDB-PUB-150128-8; (decreased amount) ccm2<m201/m201> ZDB-PUB-231220-8; 26 more
- cmlc1: (decreased strength) cmlc1<m647/m647> (AB) ZDB-PUB-970210-24; (quality) cmlc1<m647> (AB) ZDB-PUB-060503-2; (decreased contractility) cmlc1<m647/m647> ZDB-PUB-181130-13
- eif3g: (quality) eif3g<hi3663Tg> ZDB-PUB-060503-2
- polr1d: (quality) polr1d<hi2393Tg> ZDB-PUB-060503-2
- unm_s210: (quality) unm_s210<s210> ZDB-PUB-060503-2
- fam32a: (edematous) fam32a<hi3885Tg/hi3885Tg> ZDB-PUB-070601-2; (quality) fam32a<hi3885Tg> ZDB-PUB-060503-2
- llgl2: (symmetry) twu34Tg + MO1-llgl2 ZDB-PUB-130403-12
- yap1: (edematous) yap1<mw48/mw48> ZDB-PUB-150726-2; (malformed) ncv10Tg + MO1-yap1 ZDB-PUB-141015-1; (split bilaterally) ncv10Tg + MO1-yap1 ZDB-PUB-141015-1; 2 more
- unm_tw212e: (non-contractile) unm_tw212e<tw212e/tw212e> ZDB-PUB-970210-25; (quality) unm_tw212e<tw212e> ZDB-PUB-060503-2
- epg5: (morphology) epg5<ia31/ia31> ZDB-PUB-190227-20
- cct5: (quality) cct5<hi2972bTg> ZDB-PUB-060503-2
- kon: (morphology) kon<tc230/tc230> ZDB-PUB-970210-9; (quality) kon<tc230/tc230> ZDB-PUB-060503-2
- mylk3: (increased size) WT + MO1-mylk3 ZDB-PUB-070924-8; (increased size) WT + MO2-mylk3 ZDB-PUB-070924-8; (increased size) WT + MO3-mylk3 ZDB-PUB-070924-8
- orc6: (structure) WT + MO1-orc6 ZDB-PUB-190131-3
- sim1a: (edematous) TU + MO1-sim1a ZDB-PUB-141230-12
- crb2a: (quality) crb2a<s256> ZDB-PUB-060503-2
- myb: (edematous) myb<t25127/t25127>; fr101Tg ZDB-PUB-130309-14; (edematous) myb<t25127/t25127> ZDB-PUB-130309-14
- mios: (decreased functionality) TL + MO1-mios ZDB-PUB-210112-2
- polr1b: (edematous) AB + MO1-polr1b ZDB-PUB-191029-1; (edematous) hu5910Tg + MO1-polr1b ZDB-PUB-191029-1
- prom2 (prominin 2): (morphology) AB/TL + MO4-prom2 ZDB-PUB-211005-1; (linear) AB/TL + MO4-prom2 ZDB-PUB-211005-1
- nkx2.7: (morphology) nkx2.7<vu413/vu413> ZDB-PUB-130919-2; (morphology) twu34Tg + MO3-nkx2.7 ZDB-PUB-090123-18; (morphology) WT + MO1-nkx2.7 ZDB-PUB-130919-2
- pdlim7: (morphology) WT + MO4-pdlim7 ZDB-PUB-091120-30; (morphology) WT + MO3-pdlim7 ZDB-PUB-091120-30
- cnc: (quality) cnc<cm10> ZDB-PUB-060503-2
- rac1b: (bilateral symmetry) AB/TL + MO1-rac1b ZDB-PUB-141218-8
- mybbp1a: (quality) mybbp1a<hi1552Tg> ZDB-PUB-060503-2
- bag3: (muscle cell degeneration) bag3<xu083/xu083> ZDB-PUB-190908-3; (decreased amount) bag3<xu083/xu083> ZDB-PUB-220429-14; (muscle cell decreased amount) bag3<xu083/xu083> ZDB-PUB-190908-3; 6 more
- med19b: (quality) med19b<hi1518Tg> ZDB-PUB-060503-2; (quality) med19b<hi1642Tg> ZDB-PUB-060503-2
- nek8: (position) f1Tg + MO3-nek8 ZDB-PUB-160312-1; (centered) li1Tg + MO1-nek8 ZDB-PUB-130710-56
- otx1: (morphology) otx1<tud37Gt/tud37Gt> (AB) ZDB-PUB-150618-1
- hmox1a: (absent) WT + MO2-hmox1a ZDB-PUB-160320-6
- wars2: (decreased functionality) WT + MO1-wars2 ZDB-PUB-160709-8; (edematous) WT + MO1-wars2 ZDB-PUB-160709-8
- atp7a: (quality) atp7a<vu69/vu69> ZDB-PUB-060503-2
- taf2: (quality) taf2<hi2491Tg> ZDB-PUB-060503-2
- clasp1b: (quality) clasp1b<hi2820Tg> ZDB-PUB-060503-2
- foxc1a: (decreased amount) foxc1a<nju18/nju18> ZDB-PUB-211221-25; (edematous) foxc1a<nju18/nju18> ZDB-PUB-150301-7; (spatial pattern) foxc1a<ua1017/ua1017> (AB) ZDB-PUB-210204-1; 6 more
- pls3: (edematous) zf195Tg + MO2-pls3 ZDB-PUB-131107-1; (edematous) WT + MO2-pls3 ZDB-PUB-131107-1
- unm_s427: (quality) unm_s427<s427> ZDB-PUB-060503-2
- bmpr1aa: (aligned with whole organism central region) bmpr1aa<hu4087/hu4087> ZDB-PUB-111025-3; (orientation whole organism left-right axis) bmpr1aa<hu4087/hu4087> ZDB-PUB-111025-3
- myo1ca: (edematous) WT + MO1-myo1ca ZDB-PUB-130708-12; (edematous) WT + MO2-myo1ca ZDB-PUB-130708-12
- cemip2: (increased distribution) cemip2<sk38/sk38>; ia4Tg ZDB-PUB-190826-18
- unm_m195: (quality) unm_m195<m195> (AB) ZDB-PUB-060503-2
- drd2a: (congested) WT + MO1-drd2a ZDB-PUB-051214-22
- tdp2b (tyrosyl-DNA phosphodiesterase 2b): (bifurcated) WT + MO1-tdp2b ZDB-PUB-071129-9; (bifurcated) WT + MO1-tdp2b + MO2-tdp2b ZDB-PUB-071129-9
- fn1a: (quality) fn1a<kt259/kt259> ZDB-PUB-060503-2; (morphology) fn1a<ta219/ta219> ZDB-PUB-970210-17; (morphology) fn1a<tl43c/tl43c> ZDB-PUB-970210-17; 2 more
- opa1 (OPA1 mitochondrial dynamin like GTPase): (decreased size) opa1<muz123/+> ZDB-PUB-230822-51; (decreased size) AB + MO1-opa1 ZDB-PUB-130408-11
- tdgf1: (quality) tdgf1<m134/m134> (AB) ZDB-PUB-060503-2
- mef2cb: (edematous) WT + MO1-mef2cb ZDB-PUB-110511-7; (malformed) WT + MO1-mef2cb ZDB-PUB-110511-7; (linear) WT + MO2-mef2cb ZDB-PUB-120706-11
- srrt: (quality) srrt<hi591Tg> ZDB-PUB-060503-2; (quality) srrt<hi2765Tg> ZDB-PUB-060503-2; (quality) srrt<hi2249Tg> ZDB-PUB-060503-2
- oip5-as1: (edematous) oip5-as1<a172/a172> + MO3-oip5-as1 (AB/TL) ZDB-PUB-190109-13; (edematous) AB/TL + MO1-oip5-as1 ZDB-PUB-190109-13; (increased amount) oip5-as1<zf3140/zf3140> ZDB-PUB-190507-8; 2 more
- lpar3: (bifurcated) AB + MO2-lpar3 ZDB-PUB-121102-39
- qars1: (quality) qars1<hi2216Tg> ZDB-PUB-060503-2
- schip1: (edematous) WT + MO1-schip1 ZDB-PUB-150326-1
- tnnt2a: (decreased size) s843Tg + MO1-tnnt2a ZDB-PUB-190910-1; (protruding) tnnt2a<hu11320/+> (TL) ZDB-PUB-210501-31; (increased size) tnnt2a<hu11320/+> (TL) ZDB-PUB-210501-31; 18 more
- bcl9: (edematous) bcl9<zh714/zh714> ZDB-PUB-181028-1
- unm_s39: (quality) unm_s39<s39> ZDB-PUB-060503-2
- snrpd1: (necrotic) snrpd1<hi601Tg> ZDB-PUB-090807-12
- ift27: (mislocalised laterally) AB/TU + MO1-ift27 ZDB-PUB-111129-9; (mislocalised) WT + MO1-ift27 ZDB-PUB-140410-13
- fub: (quality) fub<b153> (AB) ZDB-PUB-060503-2; (morphology) fub<tu44a/tu44a> ZDB-PUB-970210-34; (quality) fub<ta51b/ta51b> ZDB-PUB-060503-2; 4 more
- rcl1: (quality) rcl1<hi2452Tg> ZDB-PUB-060503-2
- ambra1b: (edematous) WT + MO1-ambra1b ZDB-PUB-200423-6
- myh10: (morphology) AB + MO1-myh10 ZDB-PUB-141203-64
- mat2aa: (edematous) mat2aa<xu0364Gt/xu0364Gt> (WIK) ZDB-PUB-130110-7; (edematous) WIK + MO1-mat2aa ZDB-PUB-130110-7
- ndufb11: (edematous) gib003Tg + MO1-ndufb11 + MO2-ndufb11 ZDB-PUB-150430-5; (shape) gib003Tg + MO1-ndufb11 + MO2-ndufb11 ZDB-PUB-150430-5; (straight) WT + MO1-ndufb11 + MO2-ndufb11 ZDB-PUB-150430-5; 1 more
- supt6h: (decreased size) WT + MO2-supt6h ZDB-PUB-080218-16; (decreased size) supt6h<hi1621Tg/hi1621Tg> ZDB-PUB-040708-1; (quality) supt6h<m313/m313> (AB) ZDB-PUB-060503-2; 3 more
- pank2: (hemorrhagic) sd2Tg + MO1-pank2 ZDB-PUB-151019-5; (hemorrhagic) y1Tg + MO1-pank2 ZDB-PUB-151019-5
- ninj1: (mislocalised) twu34Tg + CRISPR1-ninj1 ZDB-PUB-190516-22; (mislocalised) twu34Tg + MO1-ninj1 ZDB-PUB-190516-22
- elavl1b: (decreased functionality) WT + MO1-elavl1b ZDB-PUB-150628-2
- foxj1a: (centered) TU + MO3-foxj1a ZDB-PUB-090319-5; (right side of whole organism anterior-posterior axis) TU + MO3-foxj1a ZDB-PUB-090319-5; (bilateral symmetry) WT + MO2-foxj1a ZDB-PUB-081121-12
- wrn: (decreased amount) wrn<sa34829/sa34829> ZDB-PUB-220920-33
- selenoh (selenoprotein H): (quality) selenoh<hi2737Tg> ZDB-PUB-060503-2
- sart1: (edematous) sart1<zf633/zf633>; sj2Tg ZDB-PUB-141127-2
- snx13: (decreased functionality) AB + MO2-snx13 ZDB-PUB-141009-1; (decreased functionality) AB + MO1-snx13 ZDB-PUB-141009-1
- alas2: (increased size) alas2<ty121/ty121> ZDB-PUB-970210-27
- pitx2: (decreased functionality) pitx2<ups6/ups6> ZDB-PUB-191111-6
- mfsd2aa: (edematous) s896Tg + MO1-mfsd2aa ZDB-PUB-150526-2
- cacng2a: (edematous) AB + MO1-cacng2a ZDB-PUB-150717-9
- haal: (quality) haal<m235> (AB) ZDB-PUB-060503-2
- mcm3ap: (quality) mcm3ap<hi471Tg> ZDB-PUB-060503-2
- tafazzin: (morphology) WT + MO1-tafazzin ZDB-PUB-060703-2; (morphology) WT + MO2-tafazzin ZDB-PUB-060703-2; (linear) WT + MO1-tafazzin ZDB-PUB-060703-2
- rpl11: (edematous) rpl11<hi3820bTg/hi3820bTg> ZDB-PUB-140531-7
- dri: (quality) dri<mi98> ZDB-PUB-060503-2
- flt4 (fms related receptor tyrosine kinase 4): (decreased size) WT + MO3-flt4 ZDB-PUB-240508-4; (morphology) WT + MO3-flt4 ZDB-PUB-240508-4; (increased amount) flt4<hu4602/hu4602> ZDB-PUB-200716-6; 3 more
- stxbp3: (quality) stxbp3<hi2285Tg> ZDB-PUB-060503-2
- myo1d: (mislocalised) myo1d<nce16b/nce16b> ZDB-PUB-180518-3; (heart looping decreased process quality) myo1d<nce16b/nce16b> ZDB-PUB-180518-3; (heart looping decreased occurrence) myo1d<pt31a/pt31a>; pt21Tg ZDB-PUB-180825-4; 3 more
- nkx2.2a: (edematous) WT + MO3-nkx2.2a ZDB-PUB-070310-3; (edematous) WT + MO2-nkx2.2a + MO3-nkx2.2a ZDB-PUB-070310-3; (edematous) WT + MO2-nkx2.2a ZDB-PUB-070310-3
- unm_zf635: (edematous) unm_zf635<zf635/zf635>; sj2Tg ZDB-PUB-141127-2
- unm_s270: (quality) unm_s270<s270> ZDB-PUB-060503-2
- arrb1: (increased size) WT + MO1-arrb1 ZDB-PUB-150912-14; (increased size) WT + MO3-arrb1 ZDB-PUB-150912-14
- dnah6: (mislocalised) WT + MO1-dnah6 ZDB-PUB-160227-1; (mislocalised) WT + MO2-dnah6 ZDB-PUB-160227-1
- grk3: (malformed) AB + MO2-grk3 ZDB-PUB-090616-35
- zbtb42: (edematous) WT + MO1-zbtb42 ZDB-PUB-140728-23
- web: (quality) web<tc288b/tc288b> ZDB-PUB-060503-2
- slc18a2: (heart contraction increased rate of continuous process) slc18a2<zf3752/zf3752> ZDB-PUB-210818-11
- sdc2: (symmetry) AB + MO4-sdc2 ZDB-PUB-130927-31; (symmetry) AB + MO5-sdc2 ZDB-PUB-130927-31
- unm_tft91: (increased size) unm_tft91<tft91/tft91> (AB) ZDB-PUB-110119-23
- ttc17: (edematous) WT + MO2-ttc17 ZDB-PUB-140402-20; (mislocalised) WT + MO2-ttc17 ZDB-PUB-140402-20
- alpk2: (malformed) alpk2<zf1093/zf1093> ZDB-PUB-180612-3; (malformed) AB + MO1-alpk2 + MO2-alpk2 ZDB-PUB-180612-3
- nr3c1: (structure) nr3c1<ia30/ia30> ZDB-PUB-170701-5
- kat2b: (morphology) WT + MO2-kat2b ZDB-PUB-171128-11; (morphology) WT + MO3-kat2b ZDB-PUB-171128-11; (morphology) WT + CRISPR1-kat2b ZDB-PUB-171128-11
- cacng2b: (edematous) AB + MO1-cacng2b ZDB-PUB-150717-9
- ppargc1a: (edematous) ppargc1a<sa13186/sa13186> (TU) ZDB-PUB-201120-93; (mislocalised) TU + MO1-ppargc1a ZDB-PUB-201120-93
- polg2: (trabecular layer decreased thickness) polg2<ia304/ia304> ZDB-PUB-240421-1
- gpr22a: (edematous) WT + MO1-gpr22a + MO4-tp53 ZDB-PUB-141022-1
- egr3 (early growth response 3): (edematous) egr3<bns522/bns522>; bns193Tg; s843Tg ZDB-PUB-240516-5; (lacks all parts of type atrioventricular valve) egr3<bns522/bns522>; bns193Tg; s843Tg ZDB-PUB-240516-5; (lacks all parts of type ventriculo bulbo valve) egr3<bns522/bns522>; bns193Tg; s843Tg ZDB-PUB-240516-5; 4 more
- synpo2la: (morphology) WT + MO1-synpo2la ZDB-PUB-100317-14
- kat2a: (morphology) WT + CRISPR1-kat2a ZDB-PUB-171128-11; (morphology) WT + MO2-kat2a ZDB-PUB-171128-11; (morphology) WT + MO1-kat2a ZDB-PUB-171128-11
- nrg1: (increased amount) nrg1<nc28/nc28> ZDB-PUB-161116-1
- taf1: (edematous) taf1<uu1931/uu1931> (AB) ZDB-PUB-190726-3; (edematous) taf1<uu1941/uu1941> (AB) ZDB-PUB-190726-3; (decreased functionality) taf1<stl456/stl456> ZDB-PUB-231002-109
- actc1a: (distended) actc1a<s434/s434> (AB) ZDB-PUB-120706-15; (filamentous actin decreased amount) actc1a<s434/s434> (AB) ZDB-PUB-120706-15; (dilated) actc1a<s434/s434> (AB) ZDB-PUB-120706-15; 7 more
- unm_s251: (quality) unm_s251<s251> ZDB-PUB-060503-2
- tmem216: (position) twu34Tg + MO1-tmem216 ZDB-PUB-200522-20
- ltv1: (quality) ltv1<hi239Tg> ZDB-PUB-060503-2
- ttn.2: (decreased strength) ttn.2<m186/m186> (AB) ZDB-PUB-970210-24; (edematous) ttn.2<xu065/xu065> ZDB-PUB-161113-4; (dilated) ttn.2<m171/m171> (AB) ZDB-PUB-020122-5; 18 more
- hs3st1l1: (cardiac myofibril disorganized) WT + MO2-hs3st1l1 ZDB-PUB-140127-25; (muscle thin filament tropomyosin disorganized) WT + MO2-hs3st1l1 ZDB-PUB-140127-25; (troponin complex disorganized) WT + MO2-hs3st1l1 ZDB-PUB-140127-25; 5 more
- unm_zf630: (edematous) unm_zf630<zf630/zf630>; sj2Tg ZDB-PUB-141127-2
- birc5a (baculoviral IAP repeat containing 5a): (morphology) WT + MO1-birc5a ZDB-PUB-090330-14; (decreased size) WT + MO1-birc5a ZDB-PUB-090330-14; (necrotic) birc5a<hi1326Tg> ZDB-PUB-090807-12
- cnot3a: (edematous) TU + MO1-cnot3a ZDB-PUB-190625-5
- dnaaf4: (mislocalised laterally) WT + MO3-dnaaf4 + MO4-dnaaf4 ZDB-PUB-130805-19; (inverted) AB + MO1-dnaaf4 + MO2-dnaaf4 ZDB-PUB-130607-13; (edematous) dnaaf4<pr13/pr13> ZDB-PUB-160611-5
- ptpn11a: (malformed) WT + MO1-ptpn11a ZDB-PUB-070711-24; (edematous) ptpn11a<hu3459/hu3459> (TL) ZDB-PUB-140513-138; (edematous) WT + MO1-ptpn11a ZDB-PUB-140529-6
- unm_s619: (quality) unm_s619<s619> ZDB-PUB-060503-2
- smc1al (structural maintenance of chromosomes 1A, like): (edematous) smc1al<hi1113aTg/hi1113aTg> ZDB-PUB-180604-2
- wu:fc46h12 (wu:fc46h12): (edematous) wu:fc46h12<sa30572/sa30572> ZDB-PUB-190615-12
- noc3l (NOC3-like DNA replication regulator): (quality) noc3l<hi3783Tg> ZDB-PUB-060503-2; (quality) noc3l<hi1019Tg> ZDB-PUB-060503-2; (morphology) noc3l<hi1019Tg/hi1019Tg> ZDB-PUB-090106-2
- psmc6: (edematous) psmc6<hi3593Tg/hi3593Tg> ZDB-PUB-221209-7
- piezo2a: (edematous) WT + MO1-piezo2a ZDB-PUB-200422-37
- anks6: (centered) li1Tg + MO1-anks6 ZDB-PUB-130710-56
- myh7l (myosin heavy chain 7-like): (increased size) myh7l<xu093/+> ZDB-PUB-211224-12; (increased size) myh7l<xu093/xu093> ZDB-PUB-211224-12; (increased amount) myh7l<xu093/+> ZDB-PUB-211224-12
- rock2b: (determination of heart left/right asymmetry process quality) s843Tg + MO3-rock2b ZDB-PUB-180722-18
- s1pr1 (sphingosine-1-phosphate receptor 1): (morphology) twu34Tg + MO2-s1pr1 ZDB-PUB-180622-31; (physical object quality) y1Tg + MO2-s1pr1 ZDB-PUB-120907-16
- mir126a: (morphology) s843Tg + MO4-mir126a ZDB-PUB-120809-4
- kif21a: (edematous) AB/TL + MO2-kif21a + MO4-tp53 ZDB-PUB-231107-6; (edematous) AB/TL + MO1-kif21a + MO4-tp53 ZDB-PUB-231107-6

Further genes annotated to more specific terms (153):
abcc9, add3a, alcama, ankhd1, arnt2, atp1b2b, atp2a2a, atp5mk, bin1b, birc5b, bmp2b, bue, cadm4, cd93, cdh5, cga, cited2, clec14a, cnbpa, cox7a2l, crip1, cryaba, csmd1a, csnk1a1, ctsk,
cxcr4a, dab2, dlst, dre-mir-138, dre-mir-143-1, dre-mir-19b, dre-mir-21-2, dvl2, ect2, eef1a2, eif3ba, eif3hb, elk, elnb, emd, ep300a, ep300b, exoc5, fbln8, flt1, fn1b, fntb, fzd9b, gata2a, gjb10,
glis1b, gmds, gpr161b, grem2b, gstm.3, has2, hbegfb, hnf1ba, hoxa1a, hoxb1b, hspg2, id4, ids, ik, il11a, iqgap2, isl2a, itga3b, itga5, itgb1b, kcnip1b, kcnj8, kcnma1b, kdm6al, kgp,
klhl31, larp7, lclat1, ldb3a, lims1, lims2, lmcd1, ltbp3, lztr1, map4k4, mapk8a, mapre1b, mbz, mef2ca, mir128-1, myh7, myo18b, myot, myzap, nf1a, nf1b, nfat5a, nme3, nrg2a, nrp1a,
ogg1, pabpc1a, pard6gb, parvb, pdcd4b, pdgfrb, piezo1, pku300, plekha7a, ppfia3, prickle1a, ptpn22, ptprt, ptprz1b, racgap1, rbx1, rdh10a, rnf207b, robo1, runx1, ryr3, sap130b, si:ch73-105b23.6, sin3ab, skia,
slc2a10, slit2, smarca5, smyd4, sptb, sra1, stk36, stx4, tbck, tbx3a, tbxas1, tcf21, tgfbr1a, tgm2b, tmem161b, tmem87b, tns1b, tre, trpc6a, trpv4, vcana, vgll4b, wnt5b, wnt9a, wt1a,
wwtr1, ywhag1, zbtb16a
